Organism: Sus scrofa
Source: miEAA, GO Annotations mature

microRNAs (1):
- ssc-miR-92a

microRNA set: negative regulation of angiogenesis (GO:0016525)
